Organism: Homo sapiens
Source: Enrichr library DisGeNET
Set type: genes associated with a disease
Resource: https://www.disgenet.org

Genes (275):
ABCB1, ABL1, ADAMTS13, AIM2, AKR1C4, AKT1, APCS, ARHGEF28, ASS1, ATG4B, ATN1, BCL2, BECN1, BPI, BPIFA1, BTK, C20orf181, C3, CALCA, CAMP, CASP1, CASP12, CCL3, CCL5, CCN2,
CD14, CD163, CD1D, CD40LG, CD55, CDKN2B-AS1, CDR1, CEACAM1, CEACAM6, CEBPD, CEL, CFD, CFI, CFLAR, CFTR, CLDN2, COPD, CPD, CRP, CSF3, CST9, CTLA4, CTSD, CXCL1, CXCL16,
CXCL2, CXCL8, CXCR4, CYLD, DEFB103A, DEFB103B, DEFB4A, DEFB4B, DHFR, DLD, DNAJB1, DNAJB1P1, DNASE2, DOCK8, EBI3, ECSIT, EDA, EDN1, EGFR, ELANE, EPO, EZH2, F2RL1, F3, FABP5,
FADD, FCGR1A, FCGR2A, FCN2, FERMT3, FEV, FFAR2, FGF2, FLNB, FLVCR1, FOXO3, GABPA, GDE1, GH1, GJA1, GORASP1, GPNMB, GZMB, HAMP, HFE, HGF, HIF1A, HLA-B, HLA-C, HLA-E,
HMGB1, HMOX1, HRG, HSP90B2P, HSPA4, ICOS, IFNA1, IFNA13, IFNB1, IFNE, IFNG, IGHA1, IGHG3, IKBKG, IL10, IL17A, IL17D, IL18, IL18R1, IL1A, IL1B, IL1RN, IL2, IL22, IL23A,
IL27, IL37, IL4, IL6, IL7, IRAK2, IRAK3, IRAK4, ISG15, ITGAL, ITGAM, ITGB2, ITIH4, JAK3, KAT5, KLRC4-KLRK1, KLRK1, KNG1, LAD1, LBP, LCN2, LEAP2, LTBR, LY96, MAL,
MAP2K7, MARCO, MBL2, MCAM, MICU1, MIR142, MIR150, MIR183, MMP3, MMP9, MORN2, MPEG1, MPO, MRTFA, MT-CO2, MUC1, MYD88, MYDGF, NAIP, NCAPD3, NFE2L2, NFKB1, NFKBIA, NHS, NLRC4,
NLRC5, NLRP12, NLRP3, NOD1, NOD2, NOS1, NOS2, NPC1, NR2E3, NXF1, OGG1, OLFM4, OPRM1, OSM, P2RY2, P4HB, PARP9, PGLYRP2, PIGR, PIK3CA, PIK3CB, PIK3CD, PIK3CG, PLA2G4A, PLCG2,
PLF, PLG, PON2, PRKAA1, PROK1, PTEN, PTGS2, PTPN22, PTPRC, PTX3, RAC2, RBCK1, RELA, RIPK2, RNF5, RUNX1T1, S100A8, SAA1, SAA@, SCNN1B, SCT, SDC4, SEC14L2, SELP, SERPINA13P,
SERPINE1, SETD2, SH2B3, SIRT1, SIRT2, SLC27A5, SLC3A2, SLC7A5, SMPD1, SNAP29, SOX2, SPP1, STAT1, STAT3, STING1, SUMO1, SYT1, TBCE, TBK1, TBX21, TCL1A, TERT, TF, TFPI, TGFA,
TGFB1, TGFBR1, TGFBR2, TIRAP, TLR2, TLR3, TLR4, TLR6, TLR9, TNF, TNFRSF13B, TRAF6, TRD, TREM1, TREM2, TRG, USO1, USP15, VDR, VEGFA, WASF1, WIF1, WNK1, WNT11, XIAP

Gene list: Bacterial Infections
